Gene set: Minor Salivary Gland Male 60-69
Species: Homo sapiens
Database: Enrichr library GTEx Tissues V8 2023
Set type: genes expressed above or below average in a tissue or tissue sample
Resource: https://gtexportal.org/home/

Up-regulated or higher (100):
- GALNT6 (polypeptide N-acetylgalactosaminyltransferase 6)
- CEP41 (centrosomal protein 41)
- MYCN (MYCN proto-oncogene, bHLH transcription factor)
- PRR27 (proline rich 27)
- TNFSF15 (TNF superfamily member 15)
- AGFG2 (ArfGAP with FG repeats 2)
- SLPI (secretory leukocyte peptidase inhibitor)
- CCDC160 (coiled-coil domain containing 160)
- IRX1 (iroquois homeobox 1)
- TOX3 (TOX high mobility group box family member 3)
- NKX2-6 (NK2 homeobox 6)
- WFDC2 (WAP four-disulfide core domain 2)
- EHF (ETS homologous factor)
- OTX1 (orthodenticle homeobox 1)
- TFF3 (trefoil factor 3)
- BPIFB6 (BPI fold containing family B member 6)
- ANKRD36C (ankyrin repeat domain 36C)
- KRT3 (keratin 3)
- CRACR2B (calcium release activated channel regulator 2B)
- GOLM1 (golgi membrane protein 1)
- CRISP3 (cysteine rich secretory protein 3)
- LHX8 (LIM homeobox 8)
- APCDD1L (APC down-regulated 1 like)
- TMEM63A (transmembrane protein 63A)
- TFCP2L1 (transcription factor CP2 like 1)
- LTF (lactotransferrin)
- CYB561 (cytochrome b561)
- TMED3 (transmembrane p24 trafficking protein 3)
- PIGR (polymeric immunoglobulin receptor)
- CRACR2A (calcium release activated channel regulator 2A)
- PLPP2 (phospholipid phosphatase 2)
- SMR3A (submaxillary gland androgen regulated protein 3A)
- NXPE2 (neurexophilin and PC-esterase domain family member 2)
- TRPV4 (transient receptor potential cation channel subfamily V member 4)
- AQP5 (aquaporin 5)
- HTN1 (histatin 1)
- ODAM (odontogenic, ameloblast associated)
- PRR4 (proline rich 4)
- CLDN24 (claudin 24)
- FUT2 (fucosyltransferase 2 (H blood group))
- MUC7 (mucin 7, secreted)
- C6orf58 (chromosome 6 open reading frame 58)
- FOLR1 (folate receptor alpha)
- SLITRK6 (SLIT and NTRK like family member 6)
- BPIFB2 (BPI fold containing family B member 2)
- GALNT4 (polypeptide N-acetylgalactosaminyltransferase 4)
- FBN3 (fibrillin 3)
- MUC19 (mucin 19, oligomeric (gene/pseudogene))
- CHST9 (carbohydrate sulfotransferase 9)
- SLC6A14 (solute carrier family 6 member 14)
- CREB3L1 (cAMP responsive element binding protein 3 like 1)
- GJC3 (gap junction protein gamma 3)
- AGR2 (anterior gradient 2, protein disulphide isomerase family member)
- FAM177B (family with sequence similarity 177 member B)
- TCN1 (transcobalamin 1)
- ALDH1A3 (aldehyde dehydrogenase 1 family member A3)
- PIP (prolactin induced protein)
- LCN2 (lipocalin 2)
- PAX3 (paired box 3)
- KRT7 (keratin 7)
- FAM3D (FAM3 metabolism regulating signaling molecule D)
- XBP1 (X-box binding protein 1)
- VGLL1 (vestigial like family member 1)
- PLEKHS1 (pleckstrin homology domain containing S1)
- DEFB1 (defensin beta 1)
- CCL28 (C-C motif chemokine ligand 28)
- B3GNT6 (UDP-GlcNAc:betaGal beta-1,3-N-acetylglucosaminyltransferase 6)
- SOX9 (SRY-box transcription factor 9)
- PROM1 (prominin 1)
- ASCL3 (achaete-scute family bHLH transcription factor 3)
- SCGB3A1 (secretoglobin family 3A member 1)
- NAALADL2 (N-acetylated alpha-linked acidic dipeptidase like 2)
- MUC5B (mucin 5B, oligomeric mucus/gel-forming)
- ETV6 (ETS variant transcription factor 6)
- RNASE8 (ribonuclease A family member 8)
- ATP6V1B1 (ATPase H+ transporting V1 subunit B1)
- CNMD (chondromodulin)
- GLYATL2 (glycine-N-acyltransferase like 2)
- PHLDA1 (pleckstrin homology like domain family A member 1)
- SVOPL (SVOP like)
- LYZ (lysozyme)
- SMR3B (submaxillary gland androgen regulated protein 3B)
- OPRPN (opiorphin prepropeptide)
- KCNN4 (potassium calcium-activated channel subfamily N member 4)
- TNFRSF11A (TNF receptor superfamily member 11a)
- FDCSP (follicular dendritic cell secreted protein)
- AZGP1 (alpha-2-glycoprotein 1, zinc-binding)
- LPO (lactoperoxidase)
- ELF5 (E74 like ETS transcription factor 5)
- MMP7 (matrix metallopeptidase 7)
- GPRC6A (G protein-coupled receptor class C group 6 member A)
- DMBT1 (deleted in malignant brain tumors 1)
- SPINK14 (serine peptidase inhibitor Kazal type 14 (putative))
- LRRC26 (leucine rich repeat containing 26)
- SH3BP4 (SH3 domain binding protein 4)
- ZG16B (zymogen granule protein 16B)
- RAD51B (RAD51 paralog B)
- RNF183 (ring finger protein 183)
- SPDEF (SAM pointed domain containing ETS transcription factor)
- STATH (statherin)
